GO term: amidinotransferase activity
Species: Homo sapiens
Database: Gene Ontology annotations
Description: Catalysis of the reversible transfer of an amidino group to an acceptor.
Identifier: GO:0015067
Synonyms: transamidinase activity
Parent terms: is a transferase activity, transferring one-carbon groups
Child terms with annotated genes: glycine amidinotransferase activity (1)
Aspect: molecular function
Evidence codes: IDA direct assay; IEA electronic annotation

Genes annotated directly (1):
- GATM (glycine amidinotransferase): enables, IDA PMID:36543883; IEA
